autosomal dominant osteopetrosis 1
Xenopus tropicalis, Alliance of Genome Resources disease annotations

An osteopetrosis characterized by autosomal dominant inheritance of generalized osteosclerosis that is most pronounced in the cranial vault, absence of increased fractures and has material basis in heterozygous mutation in the LRP5 gene on chromosome 11q13.

Identifier: DOID:0110937
Synonyms: autosomal dominant osteopetrosis type 1; autosomal dominant osteopetrosis, type I; OPTA1
Parent terms: is a autosomal dominant disease; is a osteopetrosis
Evidence codes: IEA electronic annotation

Associated genes (1):
- lrp5 (LDL receptor related protein 5): implicated via orthology, IEA based on LRP5 (Hsa)
